SOX17 (SRY-box transcription factor 17) (part 3 of 3)
Homo sapiens, GTRD 20.06

Method: at least one ChIP-seq meta-cluster of the factor in the promoter, -1000 to +100 bp from the transcription start site

Bound genes, continued:
NFKBIL1, NFYA, NFYC, NGDN, NGRN, NHSL1, NHSL2, NHSL3, NIBAN3, NICN1, NID1, NID2, NIF3L1, NINJ2-AS1, NIP7, NIPA1, NKAIN4, NKAP, NKAPD1, NKAPP1, NKIRAS1, NKX2-1, NKX2-2, NLE1, NLGN1,
NLGN4X, NLRP14, NME1, NME1-NME2, NMNAT1, NMRK1, NMT1, NNMT, NODAL, NOL11, NOL12, NOL4, NOL8, NOL9, NOLC1, NONO, NOP16, NOP53, NOPCHAP1, NORAD, NOSIP, NOSTRIN, NOTCH2, NOXA1, NOXO1,
NPAS2, NPC1, NPL, NPLOC4, NPM1, NR1D2, NR1H2, NR1H3, NR2C2, NR2F6, NR3C1, NR4A1, NR4A2, NRARP, NRBP1, NRCAM, NRDE2, NREP, NRF1, NRIP1, NRK, NRXN2, NRXN3, NSA2, NSFL1C,
NSG1, NSL1, NSMCE1, NSMCE2, NSMCE4A, NSRP1, NSUN6, NT5C2, NT5C3B, NT5DC1, NTAN1, NTMT1, NTNG1, NTPCR, NTRK3, NUAK1, NUAK2, NUDCD1, NUDCD3, NUDT5, NUF2, NUFIP1, NUMBL, NUP107, NUP153,
NUP160, NUP188, NUP35, NUP37, NUP43, NUP54, NUP62, NUP88, NUTF2P5, NXF1, NXN, NXPE3, NXT2, OARD1, OAS1, OAZ1, OBI1-AS1, OBSL1, OC90, OCIAD1, ODAD2, ODAD3, ODAM, ODR4, OGA,
OGFOD3, OGT, OIP5-AS1, OLFML1, OLFML3, OLMALINC, OLR1, OPN3, OR10V2P, OR4A1P, OR4G3P, OR4G4P, OR51C4P, OR51M1, OR52L1, OR55B1P, OR7A17, OR7A5, ORC1, ORMDL2, OSBP, OSBPL10, OSBPL11, OSBPL1A, OSBPL8,
OSBPL9, OSCAR, OSCP1, OSER1, OSER1-DT, OTUB1, OTUD7B, OTX2, OVCA2, OVOL2, OXA1L, OXA1L-DT, P2RY6, P3H1, P3H2, PA2G4, PABPC4, PABPN1, PACC1, PACRG, PACRG-AS1, PAFAH2, PAG1, PAGR1, PAIP2,
PAK1, PAK2, PAK4, PALB2, PALM, PAM, PAMR1, PAN2, PANK2, PANX1, PAPOLG, PAPPA, PAQR8, PARD3, PARD6B, PARM1-AS1, PARP1, PARP11, PARP16, PARP6, PARP8, PARPBP, PARVA, PAWR, PAX6,
PAX8-AS1, PBLD, PBX1, PBX1-AS1, PC, PCAT19, PCAT4, PCBP1, PCBP1-AS1, PCBP4, PCCB, PCDH10-DT, PCDH19, PCDHAC2, PCDHGA10, PCDHGC4, PCED1A, PCED1B, PCF11, PCGF1, PCID2, PCIF1, PCLAF, PCM1, PCNP,
PCNT, PCNX2, PCNX4, PCNX4-DT, PCOLCE2, PCSK1, PCTP, PDCD2, PDCD6, PDCL, PDE11A, PDE2A, PDE4B, PDE4D, PDE6D, PDGFA, PDGFRA, PDHA1P1, PDHX, PDIA4, PDIA5, PDIK1L, PDK1, PDLIM5, PDP1,
PDXK, PDYN, PDZD2, PDZRN3, PEF1, PELI1, PEMT, PEPD, PER2, PES1, PET100, PEX1, PEX13, PEX14, PEX19, PEX3, PEX7, PFDN1, PFDN5, PFDN6, PFKL, PFKM, PFN2, PGAM1P5, PGAP2,
PGBD4, PGBD5, PGLS, PGLS-DT, PGM2L1, PGS1, PHACTR1, PHACTR3, PHACTR4, PHB2, PHF12, PHF14, PHF23, PHF5A, PHF8, PHLDA3, PHLDB2, PHTF2, PHYHIP, PHYKPL, PI4KB, PIAS4, PICALM, PICK1, PIF1,
PIGL, PIGO, PIGU, PIH1D2, PIK3AP1, PIK3C2A, PIK3C2B, PIK3C3, PIK3R3, PIM1, PIMREG, PIN4, PINK1, PINX1, PIP4K2C, PIP4P2, PIPOX, PISD, PITPNM2, PITRM1, PIWIL2, PKD1L2, PKD2, PKIB, PKM,
PKP2, PLA1A, PLA2G6, PLAA, PLAAT3, PLAGL1, PLAUR, PLB1, PLBD2, PLCD4, PLCE1-AS2, PLCG1, PLCH1, PLCXD1, PLD4, PLEKHA5, PLEKHA7, PLEKHB1, PLEKHF1, PLEKHF2, PLEKHG1, PLEKHG2, PLEKHG3, PLEKHM3, PLG,
PLGLB1, PLGLB2, PLGRKT, PLK2, PLOD2, PLOD3, PLPBP, PLPP3, PLRG1, PLS3, PLSCR1, PLSCR4P1, PLSCR5, PLTP, PLXDC1, PLXNA1, PLXNA2, PLXNB2, PLXNC1, PMEL, PMEPA1, PMF1, PMF1-BGLAP, PMPCA, PNCK,
PNISR, PNP, PNPLA6, PNPT1, PNRC1, PNRC2, POC5, PODXL, POGLUT1, POGZ, POLA2, POLB, POLDIP2, POLE2, POLG, POLG-DT, POLR2K, POLR2LP1, POLR2M, POLR3A, POLR3B, POLR3D, POLR3E, POMT2, POPDC2,
POU2AF1, POU2F1, POU6F1, PPARGC1A, PPEF1, PPFIA4, PPFIBP1, PPFIBP2, PPIA, PPIAP64, PPIE, PPIL3, PPIP5K2, PPM1B, PPM1N, PPP1CC, PPP1R12A, PPP1R12B, PPP1R12C, PPP1R14B, PPP1R15A, PPP1R15B, PPP1R16B, PPP1R18, PPP1R1B,
PPP1R1C, PPP1R21, PPP1R3F, PPP1R8, PPP2R1A, PPP2R2A, PPP2R2B, PPP2R2B-IT1, PPP2R3C, PPP2R5C, PPP3CA, PPP4R3A, PPP4R3B, PPP4R3B-DT, PPP6R2, PPP6R3, PPRC1, PPT1, PPWD1, PRAG1, PRAME, PRAME-AS, PRAMEF20, PRANCR, PRCC,
PRDM1, PRDM14, PRDM2, PRDX5, PREB, PRELP, PREPL, PREX2, PRH1, PRH1-PRR4, PRICKLE1, PRIMA1, PRIMPOL, PRKAB2, PRKAR1A, PRKCD, PRKCE, PRKCH, PRKCH-AS2, PRKCSH, PRKD1, PRKD2, PRKG1-AS1, PRKRA, PRKRIP1,
PRKY, PRMT1, PRMT5, PRMT5-DT, PROB1, PROCA1, PROM1, PROM2, PRORP, PROSER1, PROSER2-AS1, PROSER3, PROX1-AS1, PRP4K, PRPF18, PRPF38A, PRPF38B, PRPF40B, PRPSAP1, PRR13, PRR14, PRR15, PRR4, PRR5-ARHGAP8, PRR5L,
PRRC2B, PRRC2C, PRRG2, PRSS2, PRSS27, PRTFDC1, PSAP, PSCA, PSEN2, PSIP1, PSKH1, PSMA3-AS1, PSMB1, PSMB2, PSMB4, PSMB5, PSMB7, PSMC2, PSMC3, PSMC5, PSMD10P3, PSMD14, PSMD14-DT, PSMD8, PSME2,
PSME3IP1, PSME4, PSMF1, PSMG2, PSMG3, PSMG3-AS1, PSORS1C2, PSTK, PTBP1, PTCD1, PTCD2, PTCH1, PTGFRN, PTGIR, PTK2, PTMA, PTP4A1, PTPA, PTPN13, PTPN2, PTPN21, PTPN23-DT, PTPN9, PTPRK, PTPRM,
PTPRZ1, PTRH1, PTRHD1, PUF60, PUM1, PUM2, PUM3, PUS10, PVT1, PWWP3A, PXDNL, PXN, PYM1, PYROXD2, PZP, QRICH1, QRSL1, QSOX2, QTGAL, QTRT1, R3HCC1, R3HDM1, R3HDM2, R3HDML, R3HDML-AS1,
RAB11A, RAB11B, RAB11B-AS1, RAB14, RAB17, RAB18, RAB1A, RAB1B, RAB22A, RAB28, RAB2A, RAB30, RAB30-DT, RAB31, RAB34, RAB38, RAB3GAP1, RAB4A, RAB4A-AS1, RAB5A, RAB6A, RAB7A, RAB9BP1, RABAC1, RABGAP1L,
RABGEF1, RABL3, RAC1, RACGAP1, RACK1, RAD1, RAD23A, RAD23B, RAD51AP1, RAD51B, RAD52, RAET1K, RAI1, RAI14, RALBP1, RANBP1, RANBP10, RANBP2, RANBP3, RANBP3-DT, RANBP6, RAP1A, RAP2A, RAP2C-AS1, RAPGEF1,
RAPGEF2, RAPGEF5, RAPH1, RARS1, RASAL2, RASGRP3, RASGRP4, RASSF2, RASSF5, RBBP4, RBBP5, RBBP6, RBBP8, RBBP8NL, RBBP8P2, RBBP9, RBFOX2, RBL2, RBM12, RBM14, RBM14-RBM4, RBM15, RBM15-AS1, RBM15B, RBM19,
RBM20, RBM25, RBM26, RBM26-AS1, RBM28, RBM3, RBM33, RBM33-DT, RBM39, RBM4, RBM41, RBM45, RBM47, RBM48, RBM4B, RBM5, RBM5-AS1, RBM6, RBM8A, RBMS1, RBMS3, RBMS3-AS3, RBMX, RBMXL1, RBP1,
RBPJ, RCAN1, RCAN3, RCBTB1, RCC1L, RCE1, RCHY1, RCOR1, RCOR2, RDH10-AS1, RDUR, RER1, RERE, RESF1, REST, REXO1, REXO2, REXO4, RFC1, RFC5, RFFL, RFX3, RFX5, RFX6, RFX8,
RFXANK, RGL2, RGPD8, RGS14, RGS3, RGS5, RGS9, RHBDD2, RHBG, RHO, RHOBTB2, RHOBTB3, RHOQ, RIC8B, RICTOR, RIF1, RIMKLB, RINL, RIOX1, RIT1, RITA1, RLIM, RMDN2, RMI2, RMP24,
RN7SKP122, RN7SKP192, RN7SKP247, RN7SKP272, RN7SKP32, RN7SKP38, RN7SKP43, RN7SL1, RN7SL132P, RN7SL147P, RN7SL150P, RN7SL178P, RN7SL317P, RN7SL336P, RN7SL342P, RN7SL383P, RN7SL391P, RN7SL408P, RN7SL40P, RN7SL434P, RN7SL516P, RN7SL546P, RN7SL556P, RN7SL561P, RN7SL653P,
RN7SL665P, RN7SL713P, RN7SL737P, RN7SL828P, RNA5SP115, RNA5SP146, RNA5SP202, RNA5SP204, RNA5SP21, RNA5SP235, RNA5SP257, RNA5SP304, RNA5SP357, RNA5SP373, RNA5SP507, RNA5SP89, RNASE11, RNASE4, RNASEH1, RNASEL, RNF122, RNF123, RNF125, RNF135, RNF145,
RNF157, RNF167, RNF183, RNF185, RNF19A, RNF19B, RNF213, RNF214, RNF217, RNF220, RNF222, RNF26, RNF31, RNF32, RNF40, RNF43, RNF44, RNF6, RNPEP, RNU1-75P, RNU1-80P, RNU11-2P, RNU2-10P, RNU2-17P, RNU2-19P,
RNU4ATAC2P, RNU5F-8P, RNU6-1019P, RNU6-1021P, RNU6-1031P, RNU6-1049P, RNU6-1052P, RNU6-1069P, RNU6-1201P, RNU6-1211P, RNU6-1242P, RNU6-1276P, RNU6-1327P, RNU6-169P, RNU6-194P, RNU6-205P, RNU6-218P, RNU6-397P, RNU6-411P, RNU6-444P, RNU6-532P, RNU6-601P, RNU6-628P, RNU6-652P, RNU6-668P,
RNU6-66P, RNU6-719P, RNU6-724P, RNU6-74P, RNU6-837P, RNU6-841P, RNU6-883P, RNU6-89P, RNU6-919P, RNU6-960P, RNU6ATAC, RNU7-124P, RNU7-25P, RNU7-27P, RNU7-35P, RNU7-54P, RNU7-59P, RNU7-88P, RNVU1-14, RNVU1-19, RNVU1-22, RNVU1-27, RO60, ROPN1B, ROR1,
RORA, RORA-AS1, RP1, RPA2, RPAIN, RPAP1, RPF2, RPGRIP1L, RPL10, RPL12, RPL12P12, RPL13A, RPL21, RPL21P112, RPL21P117, RPL21P45, RPL21P63, RPL21P9, RPL23A, RPL23AP11, RPL23AP18, RPL23AP61, RPL23P8, RPL24, RPL24P3,
RPL24P8, RPL26P3, RPL27, RPL27P9, RPL29, RPL30, RPL31P38, RPL31P63, RPL31P8, RPL35A, RPL35AP, RPL35AP17, RPL37, RPL37P25, RPL4, RPL6P30, RPL7AP57, RPL7AP83, RPL7P35, RPL9P12, RPL9P14, RPLP0P10, RPN1, RPN2, RPRD2,
RPS11, RPS15AP30, RPS15P1, RPS15P2, RPS17, RPS17P6, RPS18, RPS18P11, RPS18P3, RPS19, RPS20, RPS20P25, RPS23P3, RPS24, RPS27, RPS29, RPS29P20, RPS2P28, RPS2P57, RPS4Y1, RPS6KA4, RPS6KB2, RPS7, RPS8, RPSAP62,
RPTOR, RPUSD4, RRM1, RRP15, RRS1, RRS1-DT, RSAD1, RSBN1, RSF1, RSL24D1, RSPH14, RSPO4, RTEL1, RTKN, RTL9, RTN4, RTN4IP1, RTN4R, RTTN, RUFY1, RUNX1T1, RUVBL1, RWDD4, RXFP1, RXRB,
RYR3, S100A11, S100A16, S100A2, S100A4, S100Z, SAAL1, SACK1D, SACM1L, SAFB, SAFB2, SALL2, SALL4, SAMD11, SAMD14, SAMD3, SAMD4A, SAP30BP-AS1, SAPCD2, SAR1A, SAR1B, SARNP, SARS1, SARS2, SART3,
SASH1, SASS6, SAXO4, SAXO5, SBF2, SBF2-AS1, SBK2, SBNO1, SBNO1-AS1, SBNO2, SCAF1, SCAF11, SCAF8, SCAMP4, SCAND1, SCAND3, SCARB1, SCARNA3, SCD, SCDAL, SCFD1, SCG5, SCGB1A1, SCGB1D2, SCGB3A2,
SCN1A, SCNN1A, SCYL3, SDC4, SDCCAG8, SDE2, SDF4, SDHAF2, SDHAF3, SDHAP2, SDHB, SDHC, SDK2, SEC11A, SEC11C, SEC13, SEC22B, SEC23A, SEC23B, SEC23IP, SEC24A, SEC24B-AS1, SEC24C, SEC62, SECISBP2,
SECISBP2L, SELENOH, SELENOP, SELENOT, SELENOW, SEMA3A, SEMA3C, SEMA3F, SEMA4A, SEMA4G, SEMA5A, SEMA5B, SEMA6A, SEMA6C, SENP1, SENP2, SENP6, SEPSECS, SEPTIN11, SEPTIN2, SEPTIN4, SEPTIN4-AS1, SEPTIN7, SEPTIN7-DT, SEPTIN7P8,
SEPTIN9, SERBP1, SERINC3, SERINC4, SERP1, SERPINA12, SERPINA3, SERPINB6, SERPINF1, SERPINH1, SESN1, SESN3, SETD3, SETD5, SETDB2, SF1, SF3A1, SF3A3, SF3B3, SF3B6, SFPQ, SFR1, SFRP1, SFSWAP, SFT2D1,
SFT2D2, SFTA3, SGIP1, SGK1, SGMS2, SH2B1, SH2B2, SH2D4A, SH2D6, SH3BP4, SH3BP5L, SH3D19, SH3GL1, SH3PXD2A, SH3PXD2A-AS1, SH3TC2, SH3TC2-DT, SHANK2, SHARPIN, SHC2, SHE, SHF, SHISA3, SHLD1, SHLD3,
SHOC2, SHROOM2, SHROOM3, SHROOM4, SIDT2, SINHCAF, SIPA1L1, SIPA1L1-AS1, SIPA1L3, SIRAL1, SIRAL2, SIRT2, SIRT3, SIRT4, SIRT6, SIX2, SIX4, SIX5, SKIDA1, SLA2, SLAIN2, SLC11A2, SLC12A1, SLC12A6, SLC12A8,
SLC14A2, SLC15A4, SLC16A5, SLC16A8, SLC17A5, SLC17A6-DT, SLC18B1, SLC19A1, SLC19A3, SLC20A2, SLC22A11, SLC22A2, SLC22A4, SLC22A5, SLC22A8, SLC24A1, SLC25A11, SLC25A12, SLC25A13, SLC25A17, SLC25A18, SLC25A26, SLC25A34, SLC25A36, SLC25A39,
SLC25A42, SLC25A44, SLC26A11, SLC26A3, SLC27A4, SLC27A5, SLC29A3, SLC2A1, SLC2A13, SLC2A3, SLC2A9, SLC33A1, SLC34A2, SLC35A1, SLC35A3, SLC35A4, SLC35B1, SLC35D2, SLC35D4, SLC35G2, SLC35H1, SLC36A4, SLC37A3, SLC38A4-AS1, SLC38A8,
SLC39A1, SLC39A10, SLC39A13, SLC39A14, SLC39A2, SLC39A3, SLC39A6, SLC39A7, SLC39A8, SLC39A9, SLC3A2, SLC43A2, SLC44A1, SLC44A3-AS1, SLC4A1AP, SLC4A7, SLC4A8, SLC51A, SLC52A2, SLC5A1, SLC5A9, SLC66A3, SLC68A1, SLC6A1-AS1, SLC6A12,
SLC6A20, SLC71A1, SLC7A11, SLC7A4, SLC7A6, SLC7A7, SLC9A5, SLC9A7P1, SLCO1A2, SLCO2A1, SLCO3A1, SLCO5A1, SLCO5A1-AS1, SLEAR, SLFN12, SLFN5, SLIRP-OT1, SLIT3, SLITRK4, SLMAP, SLTM, SLX4IP, SLX9, SMAD2, SMAD6,
SMAD7, SMAGP, SMAP2, SMARCA2, SMARCA4, SMARCD1, SMARCD2, SMARCE1, SMARCE1P3, SMC3, SMCR8, SMG5, SMG7, SMG7-AS1, SMG8, SMIM26, SMIM7, SMNDC1, SMO, SMOX, SMPX, SMUG1, SMUG1-AS1, SMYD1, SMYD3,
SMYD3-AS1, SMYD5, SNAP25, SNAP47, SNAPC3, SNHG17, SNHG29, SNHG32, SNORA24B, SNORA46, SNORA48, SNORA68B, SNORD113-9, SNORD114-23, SNORD12C, SNORD13P3, SNORD42B, SNORD46, SNORD48, SNORD49A, SNORD54, SNORD55, SNORD84, SNORD95, SNRK,
SNRNP27, SNRNP35, SNRNP40, SNRPA, SNRPB, SNRPD1, SNRPD3, SNRPF, SNRPF-DT, SNRPN, SNW1, SNX1, SNX12, SNX13, SNX16, SNX18, SNX19, SNX2, SNX24, SNX27, SNX29, SNX5, SNX8, SNX9-AS1, SOCS2,
SOCS3-DT, SOCS5, SOD2, SON, SORBS2, SORCS1, SOWAHB, SOX15, SOX17, SOX2-OT, SOX4, SOX5, SOX6, SOX9-AS1, SP1, SP2, SP3, SP5, SP8, SPAG4, SPAG7, SPAG8, SPAG9, SPATA13, SPATA31G1,
SPATA4, SPATA6, SPATA7, SPCS2, SPDL1, SPDYC, SPECC1, SPEF1, SPEG, SPHK1, SPHK2, SPIDR, SPIN4, SPINK4, SPINK5, SPNS1, SPON2, SPOP, SPPL2B, SPRED1, SPRED2, SPRY2, SPRY4, SPRYD4, SPTAN1,
SPTBN1, SRBD1, SRC, SRCAP, SRCIN1, SREK1, SREK1IP1, SRFBP1, SRGAP2B, SRGAP3, SRGAP3-AS3, SRP14, SRP14-DT, SRP19, SRP9, SRPK2, SRRM1, SRRM2, SRSF1, SRSF2, SRSF3, SRSF5, SRSF7, SSBP1, SSBP2,
SSR2, SSU72, SSU72-AS1, SSUH2, SSX2IP, ST18, ST3GAL4, ST6GAL1, ST6GALNAC1, ST7L, ST8SIA1, STAB2, STAG2, STAG3, STAMBP, STAMBPL1, STARD13, STARD3, STARD7, STAT1, STAT6, STAU2, STAU2-AS1, STC2, STEAP3,
STIM1, STK10, STK24, STK32A, STK32C, STK35, STK38, STK38L, STK40, STMN1, STMN3, STN1, STOML2, STON2, STRA6, STRADA, STRADB, STRIP1, STRN4, STT3B, STX10, STX16, STX16-NPEPL1, STX18, STX18-AS1,
STXBP3, STXBP4, STYX, SUCLA2, SUGCT, SUGT1, SUGT1-DT, SUGT1P1, SULF1, SULF2, SULT1C4, SULT6B1, SUMO2, SUN1, SUN3, SUPT5H, SUPT7L, SUSD2, SUSD6, SUV39H2, SVEP1, SVIL, SVOP, SVOPL, SYBU,
SYNCRIP, SYNE1, SYNE3, SYNJ2, SYNRG, SYT1, SYTL1, SYTL2, SZRD1, TAB1, TAB3, TACC2, TACO1, TADA2A, TAF1, TAF13, TAF15, TAF1A, TAF1A-AS1, TAF1D, TAF2, TAF3, TAF5, TAF6, TAF8,
TAFA2, TAFA4, TAMM41, TANC1, TANGO6, TARDBP, TARDBPP2, TARS2, TAS1R1, TAT-AS1, TATDN3, TAX1BP1, TAX1BP1-AS1, TAX1BP3, TBC1D13, TBC1D14, TBC1D17, TBC1D19, TBC1D2, TBC1D22B, TBC1D23, TBC1D31, TBC1D4, TBC1D9, TBCB,
TBCC, TBCK, TBL1X, TBL3, TBP, TBPL1, TBX15, TBX18-AS1, TBX6, TCEANC2, TCERG1L, TCF12, TCF4, TCF7, TCF7L2, TCN2, TCOF1, TCP11L1, TCTN2, TDG, TEAD2, TEAD4, TEFM, TEK, TEKT2,
TEKT3, TENM2, TENM3, TENM4, TEPSIN, TES, TESK2, TESMIN, TET3, TFAP2A, TFAP4, TFE3, TFEB, TG, TGFB3, TGIF1, TGM5, TGM6, TGS1, THAP1, THAP10, THAP12, THAP2, THAP3, THAP4,
THAP6, THAP7-AS1, THBS3, THBS4, THEM4, THOC5, THSD7A, THTPA, THY1, TIA1, TIAL1, TIAM1, TICRR, TIE1, TIGD1, TIGD2, TIGD6, TIMD4, TIMM13, TIMM22, TIMM29, TIMM44, TIMM50, TIMM9, TJAP1,
TJP2, TJP3, TK2, TLDC2, TLE1, TLE1-DT, TLE2, TLE3, TLE6, TLK1, TLN1, TLN2, TLR3, TM2D1, TM2D3, TM7SF3, TM9SF4, TMA16, TMBIM1, TMBIM6, TMC4, TMCC3, TMED10, TMEFF1, TMEM101,
TMEM108, TMEM109-DT, TMEM11, TMEM11-DT, TMEM125, TMEM126A, TMEM128, TMEM131, TMEM132A, TMEM139, TMEM14B, TMEM14B-DT, TMEM150A, TMEM160, TMEM167B, TMEM168, TMEM187, TMEM191A, TMEM217, TMEM222, TMEM242, TMEM253, TMEM255A, TMEM255B, TMEM30CP,
TMEM37, TMEM39A, TMEM39B, TMEM40, TMEM41A, TMEM41B, TMEM51, TMEM52B, TMEM59, TMEM59L, TMEM60, TMEM67, TMEM68, TMEM69, TMEM79, TMEM80, TMEM87A, TMEM88, TMEM94, TMPRSS13, TMPRSS4, TMT1A, TMTC1, TMTC2, TMUB2,
TMX2, TMX2-CTNND1, TMX4, TNC, TNFAIP3, TNFAIP8, TNFRSF10A-DT, TNFRSF10B, TNFRSF12A, TNFRSF19, TNFRSF1A, TNIP3, TNK2, TNNT2, TNPO2, TNPO3, TNRC18, TNRC6A, TNRC6B, TNS1, TNS2, TOGARAM1, TOGARAM2, TOM1L1, TOMM20L,
TOMM22, TOMM34, TOMM40, TOMM40L, TOMM6P1, TOP1MT, TOP3A, TOP3B, TOR1A, TOR1AIP1, TOR1B, TP53, TP53BP2, TP53TG5, TPCN1, TPD52, TPGS1, TPGS2, TPI1P2, TPK1, TPM1, TPM3, TPR, TPRKB, TPRKBP2,
TPRXL, TRA2B, TRAF2, TRAF3IP2-AS1, TRAF4, TRAJ18, TRAJ25, TRAJ26, TRAJ56, TRAK2, TRAPPC11, TRAPPC13, TRAPPC14, TRAPPC3L, TRCG1P, TRDMT1, TREML1, TREX1, TRGV9, TRIM2, TRIM22, TRIM23, TRIM29, TRIM41, TRIM62,
TRIM67-AS1, TRIM7, TRIM8, TRIP10, TRIP11, TRIP12, TRIP4, TRIR, TRIT1, TRMT1, TRMT112, TRMT13, TRMT2A, TRMT6, TRMT61B, TRMU, TRPM1, TRPM4, TRPV3, TRUB1, TRUB2, TSACC, TSC1, TSEN15, TSKU,
TSLIG1, TSLIG3B, TSNAXIP1, TSPAN10, TSPAN13, TSPAN14, TSPAN16, TSPAN17, TSPAN19, TSPAN9, TSPY12P, TSPYL4, TSR1, TSSK6, TTC1, TTC16, TTC17, TTC21B, TTC23L, TTC23L-AS1, TTC27, TTC31, TTC39C-AS1, TTC4, TTC5,
TTC6, TTC7B-AS1, TTK, TTLL11, TTLL4, TTLL5, TTTY14, TTYH1, TUBA1A, TUBB, TUBB3, TUFT1, TUSC1, TUT1, TUT4, TUT7, TVP23A, TVP23B, TXNDC12, TXNDC15, TXNL1, TXNL4B, TXNRD1, TXNRD2, TYW2,
TYW3, TYW5, TZMP1, U2SURP, U2SURP-AS1, U91328.2, UBA5, UBA52, UBAP2L, UBB, UBE2A, UBE2G1, UBE2J2, UBE2L3, UBE2M, UBE2N, UBE2U, UBE2W, UBE3A, UBE3B, UBE4B, UBFD1, UBIAD1, UBL3, UBOX5,
UBOX5-AS1, UBQLN1-AS1, UBQLN3, UBQLN4, UBR3, UBXN11, UBXN2A, UBXN7, UBXN8, UCHL5, UFC1, UFD1, UFD1-AS1, UFL1, UGP2, UGT1A6, UIMC1, UMODL1, UMPS, UNC119B, UNC13B, UNC5B-AS1, UNC79, UNKL, UNKL-AS1,
UPP1, UPP2, UQCC1, UQCC6, UQCRC1, UQCRC2, UQCRH, URB1, URM1, UROD, USE1, USF1, USH1C, USP11, USP15, USP21, USP30, USP31, USP37, USP38, USP38-DT, USP41P, USP44, USP45, USP47,
USP53, USP54, USP7, USP9X, USPL1, UST, UTP15, UTP20, UTP3, UTP4, UTRN, UTS2B, UXS1, VAC14, VAMP2, VANGL2, VARS2, VASH2, VAV1, VAX1, VCPIP1, VCPKMT, VEPH1, VEZT, VGF,
VGLL4, VHRT, VIL1, VILL, VIM, VIM-AS1, VIPAS39, VIPR1, VIRMA, VIRMA-DT, VLDLR-AS1, VMA12, VMA22, VMP1, VN1R103P, VOPP1, VPS11, VPS13B, VPS13B-DT, VPS16, VPS25, VPS33A, VPS35L, VPS37A, VPS37B,
VPS45, VPS50, VPS51, VPS51P5, VPS52, VPS9D1, VTI1A, VTRNA1-1, VTRNA1-3, VTRNA3-1P, VWA3A, VWA5A, VWA8, VWDE, VWF, WAPL, WAPL-DT, WARS1P1, WARS2, WARS2-AS1, WASHC4, WASHC5, WBP1, WBP11, WBP4,
WDFY2, WDFY3, WDFY3-AS2, WDR1, WDR11, WDR11-DT, WDR18, WDR24, WDR31, WDR33, WDR36, WDR41, WDR43, WDR46, WDR48, WDR53, WDR53P1, WDR62, WDR7, WDR74, WDR77, WDR82, WDR83, WDR83OS, WDR90,
WEE2-AS1, WFIKKN2, WHSC1L2P, WIPF1, WIPF2, WIZ, WLS, WNK2, WNK3, WNT3, WNT9B, WRAP53, WSB1, WSCD2, WTAP, WWP2, WWTR1, XAB2, XAGE2, XDH, XPC, XPO4, XPO6, XPR1, XRCC3,
XRRA1, XXYLT1, YAF2, YAP1, YARS2, YBEY, YBX3, YDJC, YIPF2, YIPF7, YJU2, YJU2B, YLPM1, YPEL1, YPEL2, YTHDC1, YTHDF2, YWHAE, YWHAG, YWHAH, YWHAQ, YWHAQP9, YWHAZ, Y_RNA, Z83851.1,
Z96074.1, ZBED1, ZBED11, ZBED3-AS1, ZBED5, ZBED5-AS1, ZBED6, ZBED8L, ZBTB11, ZBTB16, ZBTB17, ZBTB18, ZBTB37, ZBTB38, ZBTB40, ZBTB43, ZBTB45, ZBTB7C, ZC3H11A, ZC3H12C, ZC3H18, ZC3H6, ZC3HC1, ZC4H2, ZCCHC12,
ZCCHC17, ZCCHC18, ZCCHC3, ZCCHC4, ZCCHC8, ZDHHC14, ZDHHC18, ZDHHC2, ZDHHC6, ZDHHC7, ZDHHC9, ZER1, ZFAND3, ZFAND3-DT, ZFAND6, ZFAS1, ZFC3H1, ZFHX2, ZFHX4-AS1, ZFP36L1, ZFP37, ZFP62, ZFP69B, ZFP90, ZFTRAF1,
ZFX-AS1, ZFYVE1, ZFYVE26, ZFYVE27, ZHX1, ZHX1-C8orf76, ZHX2, ZIC1, ZIC2, ZIC4, ZIK1, ZKSCAN1, ZMAT2, ZMIZ1, ZMIZ1-AS1, ZMIZ2, ZMPSTE24, ZMYM4, ZMYND8, ZNF121, ZNF135, ZNF14, ZNF140, ZNF143, ZNF143-AS1,
ZNF154, ZNF155, ZNF165, ZNF175, ZNF180, ZNF181, ZNF185, ZNF189, ZNF19, ZNF195, ZNF2, ZNF205, ZNF207, ZNF212, ZNF213-AS1, ZNF214, ZNF219, ZNF222, ZNF226, ZNF227, ZNF230, ZNF230-DT, ZNF24, ZNF25, ZNF25-DT,
ZNF254, ZNF260, ZNF263, ZNF264, ZNF268, ZNF273, ZNF274, ZNF276, ZNF277, ZNF28, ZNF280D, ZNF281, ZNF285, ZNF286A, ZNF292, ZNF3, ZNF300, ZNF302, ZNF304, ZNF317, ZNF318, ZNF326, ZNF335, ZNF337, ZNF341-AS1,
ZNF35, ZNF350, ZNF358, ZNF366, ZNF391, ZNF395, ZNF397, ZNF408, ZNF41, ZNF426, ZNF426-DT, ZNF428, ZNF43, ZNF432, ZNF433, ZNF433-AS1, ZNF436-AS1, ZNF454, ZNF461, ZNF468, ZNF484, ZNF490, ZNF493, ZNF496, ZNF501,
ZNF503, ZNF503-AS2, ZNF506, ZNF507, ZNF513, ZNF514, ZNF518A, ZNF519, ZNF524, ZNF528, ZNF528-AS1, ZNF532, ZNF549, ZNF551, ZNF552, ZNF561, ZNF561-AS1, ZNF562, ZNF565, ZNF569, ZNF57, ZNF570, ZNF574, ZNF577, ZNF579,
ZNF580, ZNF581, ZNF585A, ZNF585B, ZNF586, ZNF587B, ZNF589, ZNF594, ZNF594-DT, ZNF597, ZNF606, ZNF606-AS1, ZNF608, ZNF609, ZNF611, ZNF613, ZNF614, ZNF615, ZNF623, ZNF624, ZNF625, ZNF627, ZNF630, ZNF638, ZNF641,
ZNF646, ZNF649, ZNF649-AS1, ZNF668, ZNF669, ZNF678, ZNF688, ZNF689, ZNF692, ZNF692-DT, ZNF7, ZNF701, ZNF704, ZNF706, ZNF724, ZNF726, ZNF740, ZNF747, ZNF747-DT, ZNF749, ZNF763, ZNF764, ZNF770, ZNF772, ZNF775,
ZNF775-AS1, ZNF776, ZNF785, ZNF790, ZNF791, ZNF793, ZNF793-AS1, ZNF799, ZNF81, ZNF814, ZNF821, ZNF823, ZNF83, ZNF830, ZNF835, ZNF839, ZNF841, ZNF85, ZNF853, ZNF875, ZNF879, ZNF880, ZNF92, ZNF98, ZNFX1,
ZNHIT1, ZNRF1, ZNRF3-AS1, ZSCAN12, ZSCAN16-AS1, ZSCAN2, ZSCAN23, ZSCAN25, ZSCAN31, ZSCAN9, ZSWIM4, ZSWIM5, ZSWIM6, ZWILCH, ZZEF1
